ZNF12
Homo sapiens, miEAA, miRTarBase mature

microRNAs (77):
hsa-miR-522-3p hsa-miR-3148 hsa-miR-519d-3p hsa-miR-17-5p hsa-miR-512-3p hsa-miR-409-5p hsa-miR-520d-3p hsa-miR-4504 hsa-miR-4662b hsa-miR-548t-5p hsa-miR-4635 hsa-miR-5583-3p hsa-miR-5700 hsa-miR-106a-5p hsa-miR-4765 hsa-miR-6507-5p hsa-miR-7844-5p hsa-miR-4426 hsa-miR-605-5p hsa-miR-5703 hsa-miR-224-3p hsa-miR-8069 hsa-miR-130b-3p hsa-miR-586 hsa-miR-3688-3p
hsa-miR-4531 hsa-miR-4295 hsa-miR-454-3p hsa-miR-4647 hsa-miR-4696 hsa-miR-302d-3p hsa-miR-548n hsa-miR-302e hsa-miR-7160-5p hsa-miR-6514-5p hsa-miR-106b-5p hsa-miR-373-3p hsa-miR-628-5p hsa-miR-3925-5p hsa-miR-301a-3p hsa-miR-548az-5p hsa-miR-8076 hsa-miR-6124 hsa-miR-4516 hsa-miR-520e-3p hsa-miR-526b-3p hsa-miR-548l hsa-miR-520a-3p hsa-miR-181a-5p hsa-miR-520c-3p
hsa-miR-4434 hsa-miR-4766-5p hsa-miR-5197-3p hsa-miR-130a-3p hsa-miR-302b-3p hsa-miR-93-5p hsa-miR-1253 hsa-miR-4663 hsa-miR-1236-5p hsa-miR-4709-3p hsa-miR-520b-3p hsa-miR-3185 hsa-miR-4802-5p hsa-miR-8077 hsa-miR-3123 hsa-miR-20b-5p hsa-miR-4694-3p hsa-miR-8070 hsa-miR-20a-5p hsa-miR-3666 hsa-miR-302a-3p hsa-miR-301b-3p hsa-miR-505-5p hsa-miR-6818-5p hsa-miR-570-3p
hsa-miR-372-3p hsa-miR-302c-3p
